Organism: Rattus norvegicus
Source: Rat Genome Database disease ontology annotations
Evidence codes: ISO sequence orthology

Genes annotated directly (2):
- Bche (butyrylcholinesterase): ISO from ClinVar PMID:10446378
- Cask (calcium/calmodulin dependent serine protein kinase): ISO from ClinVar PMID:25741868

Disease: Acholinesterasemia
Identifier: DOID:9000459
Parent terms: is a inherited metabolic disorder
